Disease: cone-rod dystrophy 11
Species: Homo sapiens
Database: Alliance of Genome Resources disease annotations
Description: A cone-rod dystrophy that has material basis in heterozygous mutation in the RAX2 gene on chromosome 19p13.
Identifier: DOID:0111018
Synonyms: CORD11
Parent terms: is a cone-rod dystrophy; is a retinitis pigmentosa
Evidence codes: IAGP association of genotype and phenotype

Associated genes (1):
- RAX2 (retina and anterior neural fold homeobox 2): implicated, IAGP
